Organism: Homo sapiens
Source: DisGeNET, all sources
Class: Congenital Abnormality

Score 0.3 or more (16):
- NELL1 (neural EGFL like 1)
- TWIST1 (twist family bHLH transcription factor 1)
- BMP2 (bone morphogenetic protein 2)
- EFNB1 (ephrin B1)
- ERF (ETS2 repressor factor)
- EZH2 (enhancer of zeste 2 polycomb repressive complex 2 subunit)
- FGFR1 (fibroblast growth factor receptor 1)
- FGFR2 (fibroblast growth factor receptor 2)
- SMAD6 (SMAD family member 6)
- TCF12 (transcription factor 12)
- ZIC1 (Zic family zinc finger 1)
- BBS9 (Bardet-Biedl syndrome 9)
- IFT122 (intraflagellar transport 122)
- WDR35 (WD repeat domain 35)
- ALX4 (ALX homeobox 4)
- FREM1 (FRAS1 related extracellular matrix 1)

Disease: Synostotic Anterior Plagiocephaly
UMLS: C2931150
